Gene set: chagas cardiomyopathy;
Species: Homo sapiens
Database: Harmonizome dataset GAD Gene-Disease Associations
Description: a form of cardiomyopathy that develops as a result of Chagas disease, an infection with the protozoan parasite Trypanosoma Cruzi (Experimental Factor Ontology, EFO_0005529)
Set type: disease
Association: gene-disease associations curated from genetic association studies
Measurement: genetic association by data aggregation from genome-wide association and other genetic association studies

Genes (8):
TIRAP TLR5 TLR1 HLA-DRB1 TLR9 IL10 TLR2 TLR4
